Organism: Homo sapiens
Source: Enrichr library DisGeNET
Set type: genes associated with a disease
Resource: https://www.disgenet.org

Genes (12):
ARVCF DISC1 CYP1A2 FUT8 SYN3 DLG2-AS1 SLC6A3 DLG2 CYP3A5 ABCB1 IL1RAPL1 CYP2D6

Gene list: Schizophrenia and related disorders
